Disease: membranous glomerulonephritis
Species: Mus musculus
Database: Rat Genome Database disease ontology annotations
Description: A type of glomerulonephritis that is characterized by the accumulation of immune deposits (COMPLEMENT MEMBRANE ATTACK COMPLEX) on the outer aspect of the GLOMERULAR BASEMENT MEMBRANE. It progresses from subepithelial dense deposits, to basement membrane reaction and eventual thickening of the basement membrane.
Identifier: DOID:10976
Synonyms: congenital membranous nephropathy due to fetomaternal anti-neutral endopeptidase alloimmunization; Extramembranous Glomerulopathy; Heymann Nephritis; idiopathic membranous glomerulonephritides; Idiopathic Membranous Glomerulonephritis; Idiopathic Membranous Nephropathy
Parent terms: is a glomerulonephritis; is a autoimmune disease
Evidence codes: IMP mutant phenotype; ISO sequence orthology

Genes annotated directly (31):
- Tslp (thymic stromal lymphopoietin): treatment, IMP PMID:11920357
- Lrpap1 (low density lipoprotein receptor-related protein associated protein 1): ISO PMID:7723231; ISO PMID:7778686
- C3 (complement component 3): ISO PMID:10729746; ISO from CTD PMID:25954969
- Ptpru (protein tyrosine phosphatase receptor type U): ISO PMID:17457373
- Cfb (complement factor B): susceptibility, ISO PMID:3272818
- Cd40 (CD40 antigen): treatment, IMP PMID:23223173; ISO PMID:23223173
- Lrp2 (low density lipoprotein receptor-related protein 2): ISO PMID:10919857
- C7 (complement component 7): ISO PMID:6241952
- Sparc (secreted acidic cysteine rich glycoprotein): ISO PMID:8943481
- Il1b (interleukin 1 beta): ISO PMID:20588061
- Apoa1 (apolipoprotein A-I): ISO from CTD PMID:7900854
- Rhoa (ras homolog family member A): ISO PMID:17376765
- Nqo1 (NAD(P)H dehydrogenase, quinone 1): treatment, ISO PMID:28711658
- Nphs1 (nephrosis 1, nephrin): ISO PMID:15882266
- Gaa (glucosidase, alpha, acid): ISO from CTD PMID:15466083
- Nphs2 (nephrosis 2, podocin): ISO PMID:15882266
- Tbxas1 (thromboxane A synthase 1, platelet): ISO PMID:8982653
- Abca1 (ATP-binding cassette, sub-family A member 1): ISO PMID:12507911
- Cd40lg (CD40 ligand): treatment, IMP PMID:17911451; IMP PMID:7564113
- Cdkn1b (cyclin dependent kinase inhibitor 1B): treatment, ISO PMID:24583340
- Mme (membrane metallo endopeptidase): ISO PMID:15464186
- A2m (alpha-2-macroglobulin): ISO PMID:9453001
- Cfh (complement component factor h): ISO PMID:12911541
- Shh (sonic hedgehog signaling molecule): ISO PMID:24744439
- Trf (transferrin): ISO PMID:22328173
- H2-Aa (histocompatibility 2, class II antigen A, alpha): ISO from CTD PMID:11436868; ISO PMID:21323541
- H2-Eb1 (histocompatibility 2, class II antigen E beta): ISO from CTD PMID:11436868
- Ptger3 (prostaglandin E receptor 3 (subtype EP3)): ISO PMID:14636300
- Map3k5 (mitogen-activated protein kinase kinase kinase 5): ISO PMID:18178252
- Mmp9 (matrix metallopeptidase 9): ISO PMID:8613533
- Alb (albumin): ISO from CTD PMID:11938814
